GO term: FAR/SIP/STRIPAK complex
Species: Drosophila melanogaster
Database: Gene Ontology annotations
Description: A conserved protein phosphatase type 2A complex which contains a protein phosphatase type 2A, a protein phosphatase regulatory subunit, a striatin, an FHA domain protein and other subunits (at least six proteins). In fission yeast this complex negatively regulate the septation initiation network at the spindle pole body.
Identifier: GO:0090443
Synonyms: SIN inhibitory phosphatase (SIP) complex; SIN inhibitory phosphatase complex; SIP complex; striatin interacting phosphatase and kinase complex
Parent terms: is a protein-containing complex
Aspect: cellular component
Evidence codes: IBA biological aspect of ancestor; IDA direct assay; NAS non-traceable author statement

Genes annotated directly (9):
- mts (microtubule star): part of, IDA PMID:20797625; NAS PMID:20797625
- Naus (Nausicaa): part of, IDA PMID:20797625; NAS PMID:20797625
- Strip (Striatin interacting protein): part of, IDA PMID:20797625; NAS PMID:20797625; IDA PMID:24643257; IBA
- Cka (Connector of kinase to AP-1): part of, IDA PMID:20797625; NAS PMID:20797625; IDA PMID:24643257; IBA
- Pp2A-29B (Protein phosphatase 2A at 29B): part of, IDA PMID:20797625; NAS PMID:20797625
- Mob4 (MOB kinase activator 4): part of, IDA PMID:20797625; NAS PMID:20797625; IDA PMID:24643257
- Slmap (Sarcolemma associated protein): part of, NAS PMID:20797625; IDA PMID:24643257
- Ccm3 (Cerebral cavernous malformation 3): part of, IDA PMID:20797625; NAS PMID:20797625; IBA
- Fgop2 (Fibroblast growth factor receptor 1 oncogene partner 2): part of, IDA PMID:20797625; NAS PMID:20797625; IDA PMID:24643257
